JHH2 LIVER
Homo sapiens, Enrichr library Cancer Cell Line Encyclopedia

Set type: genes highly expressed in a cancer cell line relative to other lines
Resource: https://portals.broadinstitute.org/ccle/home

Genes (147):
- A4GALT (alpha 1,4-galactosyltransferase (P1PK blood group))
- AADAC (arylacetamide deacetylase)
- ABCD1 (ATP binding cassette subfamily D member 1)
- ADAMTS9 (ADAM metallopeptidase with thrombospondin type 1 motif 9)
- ADAMTSL3 (ADAMTS like 3)
- ADGRF4 (adhesion G protein-coupled receptor F4)
- AP2A1 (adaptor related protein complex 2 subunit alpha 1)
- APCDD1L (APC down-regulated 1 like)
- APLF (aprataxin and PNKP like factor)
- ARFGAP1 (ARF GTPase activating protein 1)
- ARHGAP5-AS1 (ARHGAP5 antisense RNA 1 (head to head))
- ART4 (ADP-ribosyltransferase 4 (inactive) (Dombrock blood group))
- ASCC2 (activating signal cointegrator 1 complex subunit 2)
- ATP6V0D2 (ATPase H+ transporting V0 subunit d2)
- BMP2 (bone morphogenetic protein 2)
- BMPER (BMP binding endothelial regulator)
- C11orf86 (chromosome 11 open reading frame 86)
- C1QTNF1 (C1q and TNF related 1)
- C5orf46 (chromosome 5 open reading frame 46)
- C5orf58 (chromosome 5 open reading frame 58)
- C7orf33 (chromosome 7 open reading frame 33)
- CCDC3 (coiled-coil domain containing 3)
- CCDC71L (coiled-coil domain containing 71 like)
- CCL26 (C-C motif chemokine ligand 26)
- CD99L2 (CD99 molecule like 2)
- CDH6 (cadherin 6)
- CDKN2B (cyclin dependent kinase inhibitor 2B)
- CEMIP (cell migration inducing hyaluronidase 1)
- CLDN14 (claudin 14)
- COL10A1 (collagen type X alpha 1 chain)
- CREB3L3 (cAMP responsive element binding protein 3 like 3)
- CSMD2 (CUB and Sushi multiple domains 2)
- CTAG2 (cancer/testis antigen 2)
- CXCL6 (C-X-C motif chemokine ligand 6)
- CYB5R3 (cytochrome b5 reductase 3)
- DACT1 (dishevelled binding antagonist of beta catenin 1)
- DCAF4L2 (DDB1 and CUL4 associated factor 4 like 2)
- DGCR2 (DiGeorge syndrome critical region gene 2)
- DUSP18 (dual specificity phosphatase 18)
- EDA (ectodysplasin A)
- EFNB1 (ephrin B1)
- EPHB6 (EPH receptor B6)
- FAM133A (family with sequence similarity 133 member A)
- FAM171A2 (family with sequence similarity 171 member A2)
- FBXL13 (F-box and leucine rich repeat protein 13)
- FBXO2 (F-box protein 2)
- FIBIN (fin bud initiation factor homolog)
- FILIP1L (filamin A interacting protein 1 like)
- FMR1NB (FMR1 neighbor)
- FNDC4 (fibronectin type III domain containing 4)
- FOXL1 (forkhead box L1)
- GNAZ (G protein subunit alpha z)
- GPAM (glycerol-3-phosphate acyltransferase, mitochondrial)
- GPR88 (G protein-coupled receptor 88)
- GPRC5B (G protein-coupled receptor class C group 5 member B)
- GRIA3 (glutamate ionotropic receptor AMPA type subunit 3)
- GRID1 (glutamate ionotropic receptor delta type subunit 1)
- GZMM (granzyme M)
- HAO1 (hydroxyacid oxidase 1)
- IL1A (interleukin 1 alpha)
- IL33 (interleukin 33)
- INSYN1 (inhibitory synaptic factor 1)
- IRAK2 (interleukin 1 receptor associated kinase 2)
- JCAD (junctional cadherin 5 associated)
- JOSD2 (Josephin domain containing 2)
- KCNQ3 (potassium voltage-gated channel subfamily Q member 3)
- KCTD16 (potassium channel tetramerization domain containing 16)
- KIAA0930 (KIAA0930)
- LFNG (LFNG O-fucosylpeptide 3-beta-N-acetylglucosaminyltransferase)
- LHB (luteinizing hormone subunit beta)
- LIMK1 (LIM domain kinase 1)
- LINC01711 (long independently transcribed non-coding RNA 1711)
- LIPG (lipase G, endothelial type)
- LLGL1 (LLGL scribble cell polarity complex component 1)
- LOC100499489
- LOC100505668
- LOC100505985 (uncharacterized LOC100505985)
- LOC100507162
- LOC100652838
- LOC145783
- LOC149773
- LOC201651
- MAOB (monoamine oxidase B)
- MAP3K8 (mitogen-activated protein kinase kinase kinase 8)
- MAPK11 (mitogen-activated protein kinase 11)
- MAPK8IP1 (mitogen-activated protein kinase 8 interacting protein 1)
- MAPK8IP2 (mitogen-activated protein kinase 8 interacting protein 2)
- MAPRE3 (microtubule associated protein RP/EB family member 3)
- MBLAC1 (metallo-beta-lactamase domain containing 1)
- MID2 (midline 2)
- MMP14 (matrix metallopeptidase 14)
- MMP24 (matrix metallopeptidase 24)
- MN1 (MN1 proto-oncogene, transcriptional regulator)
- MOSPD3 (motile sperm domain containing 3)
- MSC (musculin)
- MUC15 (mucin 15, cell surface associated)
- MXRA5 (matrix remodeling associated 5)
- NAA11 (N-alpha-acetyltransferase 11, NatA catalytic subunit)
- NALF2 (NALCN channel auxiliary factor 2)
- NCKAP5 (NCK associated protein 5)
- NF2 (NF2, moesin-ezrin-radixin like (MERLIN) tumor suppressor)
- NLGN4Y (neuroligin 4 Y-linked)
- NLRP5 (NLR family pyrin domain containing 5)
- ORM1 (orosomucoid 1)
- PGM2L1 (phosphoglucomutase 2 like 1)
- PICSAR (P38 inhibited cutaneous squamous cell carcinoma associated lincRNA)
- PID1 (phosphotyrosine interaction domain containing 1)
- PIK3IP1 (phosphoinositide-3-kinase interacting protein 1)
- PLCXD3 (phosphatidylinositol specific phospholipase C X domain containing 3)
- PLXNA4 (plexin A4)
- PTGFR (prostaglandin F receptor)
- RASD2 (RASD family member 2)
- ROS1 (ROS proto-oncogene 1, receptor tyrosine kinase)
- SCN1B (sodium voltage-gated channel beta subunit 1)
- SEC14L4 (SEC14 like lipid binding 4)
- SEMA3E (semaphorin 3E)
- SERPINA5 (serpin family A member 5)
- SGCA (sarcoglycan alpha)
- SIRPA (signal regulatory protein alpha)
- SLC22A3 (solute carrier family 22 member 3)
- SLC35E4 (solute carrier family 35 member E4)
- SLN (sarcolipin)
- SMOX (spermine oxidase)
- SMURF1 (SMAD specific E3 ubiquitin protein ligase 1)
- SNAI1 (snail family transcriptional repressor 1)
- SOD2 (superoxide dismutase 2)
- SPON2 (spondin 2)
- SRRM3 (serine/arginine repetitive matrix 3)
- SUCNR1 (succinate receptor 1)
- SULT1B1 (sulfotransferase family 1B member 1)
- TECTB (tectorin beta)
- TIMP4 (TIMP metallopeptidase inhibitor 4)
- TM2D1 (TM2 domain containing 1)
- TMEM92 (transmembrane protein 92)
- TNS1 (tensin 1)
- TRIM36 (tripartite motif containing 36)
- TSHZ2 (teashirt zinc finger homeobox 2)
- TTTY14 (testis expressed transcript, Y-linked 14)
- TUBA3C (tubulin alpha 3c)
- TYMP (thymidine phosphorylase)
- VSTM4 (V-set and transmembrane domain containing 4)
- WNT7B (Wnt family member 7B)
- XAB2 (XPA binding protein 2)
- ZC3H12A (zinc finger CCCH-type containing 12A)
- ZNF358 (zinc finger protein 358)
- ZNF385D (zinc finger protein 385D)
- ZNF474 (zinc finger protein 474)
